prostate
Homo sapiens, Harmonizome dataset GeneRIF Biological Term Annotations

Set type: biological term
Association: gene-biological term associations from literature-supported statements describing functions of genes
Measurement: association by literature curation

Genes (1892):
A2M, ABCA1, ABCA2, ABCB1, ABCC1, ABCC4, ABCE1, ABCG2, ABL1, ACAT1, ACAT2, ACE, ACHE, ACKR1, ACKR3, ACO2, ACOX3, ACP3, ACSL3, ACTG2, ACVR1, ACVR1B, ACVR2A, ADA, ADAM10,
ADAM15, ADAM17, ADAM9, ADAMTS1, ADAMTS15, ADAMTS5, ADAMTS9, ADCY10, ADCYAP1, ADCYAP1R1, ADGRE5, ADGRF1, ADI1, ADIPOQ, ADIPOR1, ADIPOR2, ADM, ADORA3, ADRA1A, ADRB2, AGAP2, AGER, AGK, AGO2, AGR2,
AGT, AGTR1, AHR, AIFM1, AIM2, AKAP12, AKAP4, AKR1C2, AKR1C3, AKT1, AKT2, ALAD, ALAS1, ALB, ALCAM, ALDH1A1, ALDH1L1, ALDH3A1, ALDH7A1, ALKBH3, ALOX12, ALOX15, ALOX15B, ALOX5, ALPL,
AMACR, AMBP, AMD1, AMFR, AMH, ANG, ANGPT2, ANKH, ANKRD30A, ANO7, ANPEP, ANTXR1, ANXA1, ANXA2, ANXA2R, ANXA3, ANXA7, AOX1, AP2M1, APC, APEX1, APLN, APOE, APOL3, APP,
AQP3, AR, AREG, ARF6, ARFGAP3, ARG2, ARHGDIA, ARHGEF26, ARID1A, ARL11, ARMC3, ARRB1, ARRB2, ARRDC3, ARVCF, ASAH1, ASAP1, ASCL1, ATAD2, ATF3, ATF4, ATG5, ATM, ATP12A, ATP2A2,
ATR, ATXN8OS, AURKA, AURKB, AXIN2, AXL, AZGP1, AZIN1, B2M, BAD, BAG1, BAG3, BAG5, BAK1, BAX, BAZ2A, BBC3, BCAR1, BCHE, BCL2, BCL2A1, BCL2L1, BCL3, BDKRB1, BDKRB2,
BECN1, BIN1, BIRC2, BIRC3, BIRC5, BIRC7, BLM, BMI1, BMP1, BMP2, BMP4, BMP5, BMP6, BMP7, BMPR1B, BMPR2, BMX, BNIP3, BNIP3L, BRAF, BRCA1, BRCA2, BRIP1, BSG, BTF3,
BTG2, BTNL2, BTRC, BUB1B, C1orf116, C1QA, C1QBP, C8orf17, CA9, CACNA1D, CACNA1H, CAD, CADM1, CADM2, CADM4, CALCA, CALCR, CALR, CAND1, CANT1, CAPN1, CAPN10, CARM1, CASP1, CASP3,
CASP5, CASP6, CASP7, CASP8, CASP9, CASR, CAT, CAV1, CAVIN1, CBFB, CBL, CBS, CBX1, CBX7, CCAR2, CCDC181, CCDC62, CCL11, CCL18, CCL2, CCL5, CCN1, CCN3, CCN4, CCNA1,
CCNB1, CCND1, CCND2, CCND3, CCNE1, CCNG2, CCR1, CCR2, CCR5, CCR6, CCR9, CD109, CD14, CD151, CD164, CD200, CD24, CD274, CD276, CD302, CD40, CD44, CD55, CD59, CD74,
CD82, CD9, CDC25A, CDC25B, CDC25C, CDC37, CDC6, CDCA3, CDCP1, CDH1, CDH11, CDH13, CDH2, CDK1, CDK2, CDK4, CDK5, CDK5R1, CDK6, CDK9, CDKN1A, CDKN1B, CDKN2A, CDKN2B-AS1, CDON,
CEACAM1, CEACAM20, CEBPA, CEBPB, CEBPD, CENPF, CEP57, CERS2, CFLAR, CFTR, CGB3, CHAF1A, CHD1, CHEK1, CHEK2, CHGA, CHI3L1, CHIT1, CHKA, CHRM3, CHTF8, CHUK, CILK1, CIP2A, CIRBP,
CISH, CIT, CKMT1A, CKS1BP7, CKS2, CLCA2, CLDN1, CLDN7, CLIC1, CLPTM1, CLTA, CLU, CMTM5, CNR1, CNR2, COL18A1, COL1A1, COL4A6, COMMD1, COMT, COP1, COPE, CP, CPA4, CPD,
CPNE3, CPNE8, CREB1, CREB3L4, CREBBP, CRHR2, CRISP3, CRK, CRP, CRY1, CRYBG1, CRYM, CSF1R, CSF3, CSK, CSMD1, CSMD3, CSNK2A1, CST3, CST6, CTAG1B, CTBP1, CTBP2, CTCF, CTCFL,
CTH, CTLA4, CTNNA1, CTNNA3, CTNNB1, CTNND1, CTNND2, CTSB, CTSK, CTTN, CX3CL1, CX3CR1, CXCL1, CXCL10, CXCL12, CXCL13, CXCL14, CXCL16, CXCL5, CXCL8, CXCR3, CXCR4, CXCR5, CXCR6, CYGB,
CYP11A1, CYP17A1, CYP19A1, CYP1A1, CYP1A2, CYP1B1, CYP24A1, CYP27A1, CYP27B1, CYP2A6, CYP2B6, CYP2R1, CYP3A4, CYP3A43, CYP3A5, CYP4B1, CYP4F8, CYP7B1, CYSLTR1, DAB2, DAB2IP, DACH1, DAG1, DAPK1, DAXX,
DBP, DCC, DCD, DCDC2, DCN, DCXR, DDC, DDIT4, DDR1, DDR2, DDX5, DEFB1, DEFB104A, DEFB124, DHCR24, DHCR7, DIABLO, DICER1, DIRAS3, DKC1, DKK1, DKK3, DLC1, DLK1, DLX4,
DMBT1, DNAJA1, DNM2, DNMT1, DNMT3A, DNMT3B, DOCK2, DOHH, DOK2, DPP4, DPYD, DPYSL3, DRG1, DSC3, DSPP, DTX3L, DUOX2, DUSP1, DUSP3, DVL1, DVL2, E2F1, E2F2, E2F3, E2F5,
EAF2, EBAG9, ECE1, ECRG4, EDN1, EDNRA, EEF1A1, EEF1A2, EGF, EGFR, EGR1, EGR3, EHF, EIF3B, EIF3H, EIF4B, EIF4E, EIF4EBP1, EIF5A, ELAC2, ELAVL1, ELF3, ELK1, ELK4, ELOC,
ELOVL7, EMP1, EMX2, EN2, ENG, ENO1, ENPEP, ENPP1, ENPP2, ENTPD5, EP300, EPAS1, EPB41L3, EPCAM, EPHA1, EPHA10, EPHA2, EPHA7, EPHB2, EPHB4, EPHX1, EPHX2, EPHX3, EPO, EPOR,
EPPIN, ERBB2, ERBB3, ERBB4, ERCC1, ERCC2, ERCC4, ERCC5, ERCC6, EREG, ERG, ERGIC1, ERGIC2, ERRFI1, ESCO1, ESR1, ESR2, ESRRA, ESRRB, ETS1, ETS2, ETV1, ETV4, ETV5, ETV6,
EXOC2, EXOC8, EZH2, EZR, F2, F2R, F2RL1, F2RL3, F3, FAAH, FABP4, FABP5, FADD, FAM110B, FAS, FASLG, FASN, FCGBP, FCGR2A, FCGR3A, FDFT1, FDPS, FER, FGF1, FGF2,
FGF23, FGF8, FGF9, FGFR1, FGFR2, FGFR3, FGFR4, FGG, FHIT, FHL2, FLI1, FLNA, FLT1, FLT4, FMN1, FN1, FOLH1, FOS, FOXA1, FOXA2, FOXF2, FOXM1, FOXO1, FOXO3, FOXP1,
FOXP2, FOXP3, FOXP4, FPR2, FSCN1, FST, FTMT, FUBP1, FUBP3, FUS, FXR1, FXYD3, FYN, FZD4, GABRE, GADD45G, GADD45GIP1, GAPDH, GAS5, GAS6, GATA2, GATA3, GC, GCNT1, GDF15,
GDF2, GDF9, GDPD5, GEMIN4, GFI1, GH1, GHR, GHRH, GHRHR, GHRL, GHSR, GIPC1, GJA1, GJB2, GLCE, GLI1, GLI2, GLI3, GLIPR1, GLO1, GLS, GNA12, GNA13, GNAI2, GNAL,
GNAS, GNB3, GNL3, GNMT, GNRH2, GNRHR, GNRHR2, GOLM1, GOLPH3, GPD2, GPER1, GPNMB, GPR39, GPR55, GPR68, GPRC6A, GPX1, GPX3, GREB1, GRK5, GRN, GRP, GRPR, GSK3A, GSK3B,
GSTA1, GSTM1, GSTM3, GSTO2, GSTP1, GSTT1, GUCY1A1, GZMB, H19, H2AX, H2AZ1, H3-4, H4C12, HAGH, HAS1, HAS2, HAS3, HAVCR2, HBA1, HBEGF, HCRTR1, HDAC1, HDAC2, HELLS, HEPACAM,
HES1, HES6, HEXA, HEXIM1, HEY1, HGF, HHIP, HIC1, HIF1A, HINFP, HINT1, HIP1, HIPK3, HJV, HK2, HLA-A, HLA-DRB1, HLA-G, HMGA1, HMGB1, HMGN2P46, HMGN5, HMMR, HMOX1, HNF1B,
HNRNPA1, HNRNPK, HOXB13, HOXB3, HOXC8, HOXD3, HP, HPCX, HPGD, HPN, HPRT1, HPSE, HPSE2, HRAS, HRK, HSD17B1, HSD17B10, HSD17B11, HSD17B2, HSD17B4, HSD3B1, HSD3B2, HSP90AA1, HSP90B1, HSPA1A,
HSPA1B, HSPA5, HSPA8, HSPB1, HSPB2, HSPD1, HSPG2, HTATIP2, HTR1B, HTRA2, HYAL1, IBSP, ICAM1, ID1, ID2, ID3, ID4, IDH1, IFI16, IFNA1, IFNA2, IFNB1, IFNG, IGF1, IGF1R,
IGF2, IGF2-AS, IGF2BP1, IGF2BP2, IGF2BP3, IGF2R, IGFALS, IGFBP1, IGFBP2, IGFBP3, IGFBP4, IGFBP5, IGFBP6, IGFBP7, IGHG1, IGSF8, IKBKB, IKBKE, IL10, IL10RA, IL11RA, IL13RA2, IL15, IL15RA, IL16,
IL17A, IL17RD, IL18, IL1A, IL1B, IL1RN, IL2, IL24, IL27, IL4, IL6, IL6R, IL6ST, IL7, ILK, IMP3, ING4, INHA, INHBA, INPP4B, INPPL1, INS, INSL3, INSR, INTS6P1,
IQGAP2, IRF1, IRF9, IRS1, IRS2, IRX4, IRX5, ISG15, ITGA1, ITGA2, ITGA3, ITGA5, ITGA6, ITGA7, ITGAV, ITGB1, ITGB3, ITGB4, ITGB6, ITIH4, ITLN1, ITPR1, JAG1, JAK1, JAK2,
JAZF1, JPT1, JUN, JUNB, JUND, JUP, KAT2B, KAT5, KAT6B, KAT8, KATNA1, KCNMA1, KCNN4, KCNRG, KCTD11, KDM1A, KDM3A, KDM4C, KDM5B, KDM6B, KDR, KEAP1, KHDRBS1, KIF2C, KIF3A,
KIF6, KISS1, KIT, KLF4, KLF5, KLF6, KLF8, KLHL1, KLK1, KLK10, KLK11, KLK12, KLK13, KLK14, KLK15, KLK2, KLK3, KLK4, KLK5, KLK6, KLK7, KLKP1, KLLN, KLRG2, KPNA2,
KRAS, KRT20, KRT5, KRT72, KRT8, LAMA4, LAMA5, LAMB1, LAMB2, LAMC1, LAMC2, LAPTM4B, LARGE2, LASP1, LATS2, LCN2, LCOR, LCT, LDAH, LDHA, LDHD, LEF1, LEMD1, LEP, LEPQTL1,
LEPR, LFNG, LGALS1, LGALS3, LGALS3BP, LGI1, LGMN, LHB, LHCGR, LIMA1, LIMK1, LIN28A, LINC00963, LINS1, LMTK2, LOX, LPAR1, LPAR2, LPAR3, LPCAT1, LPL, LPXN, LRAT, LRP2, LRP5,
LRP6, LRRC26, LSM1, LTB4R2, LTF, LUM, LYPD6B, LZTS1, MAGEA1, MAGEA11, MAGEA3, MAGEA4, MAGEC2, MAK, MAL, MALAT1, MAOA, MAP1LC3B, MAP2K4, MAP2K5, MAP3K1, MAP3K11, MAP3K5, MAP3K7, MAP3K8,
MAPK1, MAPK14, MAPK3, MAPK7, MAPK8, MAPK8IP1, MAPK9, MAPKAPK2, MAPT, MARCKS, MARCKSL1, MAZ, MB, MBOAT4, MC2R, MCAM, MCL1, MCM2, MCM7, MDK, MDM2, MDM4, MECP2, MED1, MED12,
MED19, MELK, MEN1, MET, MGAT5, MGLL, MGMT, MICAL2, MICB, MID1, MIEN1, MIF, MIR1-1, MIR100, MIR106B, MIR124-1, MIR124-2, MIR124-3, MIR125B1, MIR125B2, MIR126, MIR1260B, MIR128-1, MIR130A, MIR133A1,
MIR133B, MIR141, MIR143, MIR145, MIR146A, MIR148A, MIR149, MIR151A, MIR152, MIR153-1, MIR154, MIR155, MIR15A, MIR16-1, MIR17, MIR181B1, MIR181B2, MIR182, MIR183, MIR185, MIR187, MIR193B, MIR198, MIR199A1, MIR200A,
MIR200B, MIR200C, MIR203A, MIR204, MIR205, MIR20A, MIR21, MIR210, MIR218-1, MIR221, MIR222, MIR224, MIR23B, MIR24-1, MIR26A1, MIR27B, MIR296, MIR29A, MIR30D, MIR31, MIR32, MIR320A, MIR330, MIR331, MIR335,
MIR342, MIR34A, MIR34B, MIR34C, MIR374B, MIR375, MIR449A, MIR452, MIR4723, MIR488, MIR494, MIR605, MIR612, MIR616, MIR628, MIR663A, MIR675, MIR708, MIR888, MIR96, MIR98, MIR99A, MIR99B, MIRLET7A1, MIRLET7B,
MIRLET7C, MKI67, MLH1, MME, MMP1, MMP11, MMP12, MMP13, MMP14, MMP15, MMP16, MMP17, MMP2, MMP24, MMP26, MMP3, MMP7, MMP9, MPO, MSH2, MSH3, MSH6, MSMB, MSR1, MST1R,
MT-ATP6, MT-CO1, MT-CO2, MT1A, MT2A, MT3, MTA1, MTDH, MTHFD1, MTHFR, MTOR, MTR, MTRR, MTSS1, MTUS1, MUC1, MUC2, MUC4, MUC5AC, MUC6, MUTYH, MX1, MXI1, MYB, MYC,
MYH10, MYH11, MYL9, MYO6, NAA10, NAAA, NAIP, NAMPT, NANOG, NASP, NAT1, NAT2, NBEAL1, NBL1, NBN, NCAM2, NCAPD3, NCOA2, NCOA3, NCOA4, NCOR1, NCOR2, NDRG1, NDRG2, NDRG3,
NDUFA13, NEDD4, NEDD9, NES, NEU2, NEU3, NEWENTRY, NF2, NFE2L2, NFKB1, NFKB2, NFKBIA, NGF, NIPA2, NKX2-5, NKX3-1, NLK, NME1, NOB1, NODAL, NOG, NOS2, NOS3, NOTCH1, NOX1,
NPBWR1, NPM1, NPPA, NPPC, NPR1, NPSA, NPY, NPY1R, NQO1, NQO2, NR0B1, NR1H3, NR1H4, NR2C1, NR2C2, NR2F2, NR3C1, NR4A1, NR4A2, NR6A1, NRBP1, NRCAM, NRG1, NRG4, NRP1,
NRP2, NT5E, NTF4, NTN1, NTSR1, NTSR2, NUCB2, NUDT1, NUDT11, NUPR1, NUSAP1, NWD1, OAS1, ODC1, OGG1, OGT, OLFM4, OR51E1, OR51E2, ORAI1, ORAI3, OSM, OXER1, OXT, OXTR,
P2RY1, P2RY2, PA2G4, PAG1, PAGE4, PAK1, PAK2, PAK4, PAK6, PALB2, PAM16, PARD3, PARK7, PARM1, PARP1, PARP14, PARP9, PATE1, PATE2, PATE3, PATE4, PAWR, PAX2, PAX6, PBOV1,
PBX1, PBX3, PCA3, PCAT1, PCAT4, PCBP2, PCDH10, PCDH11Y, PCGEM1, PCGF2, PCNT, PCOTH, PCSK1, PCSK2, PCSK6, PCSK9, PDCD4, PDE11A, PDE4B, PDGFB, PDGFD, PDGFRA, PDGFRB, PDIA3, PDLIM4,
PDLIM5, PDPN, PDS5B, PDX1, PEBP1, PECAM1, PELP1, PER1, PFKFB2, PFKFB4, PGK1, PGR, PHB1, PHLDA3, PHLPP1, PI16, PIAS1, PIAS3, PIK3CA, PIK3CB, PIK3CG, PIK3R1, PIM1, PIM2, PIN1,
PIR, PITX2, PKD2, PKD3, PKM, PKP1, PKP3, PLA2G2A, PLA2G4A, PLA2G7, PLAU, PLAUR, PLCG1, PLG, PLK1, PLK4, PLXNB1, PMAIP1, PMEPA1, PML, PMS2, PODXL, POLB, POLI, POLR2A,
PON1, POSTN, POU2F1, POU4F1, POU5F1, PPARA, PPARD, PPARG, PPFIA2, PPID, PPM1D, PPP1R13L, PPP2CA, PPP2CB, PPP2R2A, PPP2R2C, PPP3CC, PRAC1, PRAC2, PRDM2, PRDX2, PRDX3, PRDX4, PREX1, PRF1,
PRKAA2, PRKAB1, PRKACA, PRKACB, PRKCA, PRKCB, PRKCD, PRKCE, PRKCI, PRKCZ, PRKD1, PRKD3, PRKDC, PRKN, PRL, PRLR, PRMT5, PRNCR1, PROK1, PROK2, PROKR1, PROKR2, PROM1, PROS1, PRPF8,
PRSS1, PRSS2, PRSS55, PRSS8, PRUNE2, PSAP, PSCA, PSIP1, PSMC4, PSME1, PTEN, PTGER2, PTGER3, PTGER4, PTGS1, PTGS2, PTH, PTHLH, PTK2, PTK2B, PTK6, PTMA, PTN, PTOV1, PTPN1,
PTPN12, PTPN13, PTPN6, PTPRA, PTPRK, PTPRZ1, PTTG1, PTX3, PURA, PVT1, PXN, PYCARD, QKI, QRFP, RAB7A, RABGEF1, RAC1, RACK1, RAD21, RAD51, RAD9A, RAF1, RALA, RALBP1, RAMP1,
RAP1A, RAP2A, RAPGEF3, RARA, RARB, RASD1, RASGRP3, RASL11A, RASSF1, RASSF2, RB1, RBL1, RBL2, RBM3, RCBTB2, RCHY1, RDH11, RECK, RECQL4, REG4, RELA, RELB, REPS2, REST, RETN,
RFX6, RGMA, RGMB, RGN, RGS17, RGS2, RHEB, RHO, RHOA, RHOB, RHOC, RICTOR, RING1, RLN1, RLN2, RMDN3, RNASEL, RND3, RNF14, RNF19A, RNF20, RNF40, ROBO1, ROBO2, ROCK1,
RPL19, RPS27A, RPS6KA3, RPS6KA5, RPS6KB1, RPTOR, RREB1, RRM2, RRM2B, RSF1, RUNX1, RUNX2, RUNX3, RUVBL1, RXFP1, RXRA, RXRB, S100A7, S100A8, S100A9, S100P, S1PR3, SAA1, SARDH, SART3,
SATB1, SCAP, SCARA3, SCARB1, SCD, SCG2, SCHLAP1, SCIN, SCN2B, SCN9A, SCNN1A, SCRIB, SDC1, SDC2, SDCBP, SEC14L1, SEC14L2, SEC62, SELENBP1, SELENOF, SELENOK, SELENOP, SEMA3A, SEMA3B, SEMA3E,
SEMA3F, SEMG1, SEMG2, SENP1, SERPINA1, SERPINA3, SERPINA5, SERPINB5, SERPINB9, SERPINC1, SERPINE1, SERPINE2, SERPINF1, SET, SFMBT2, SFN, SFRP1, SFRP2, SFRP4, SFTPA1, SGCA, SGK1, SGK3, SGPL1, SGTA,
SH3GLB1, SH3PXD2A, SHBG, SHC1, SHH, SHMT1, SHQ1, SIAH2, SIGLEC12, SIM2, SIRT1, SIRT2, SKAP1, SKP2, SLC16A1, SLC16A4, SLC16A7, SLC18A2, SLC1A1, SLC22A3, SLC25A1, SLC2A1, SLC2A2, SLC2A4, SLC30A4,
SLC39A1, SLC39A4, SLC39A6, SLC39A9, SLC45A3, SLC5A6, SLC5A8, SLC7A5, SLC7A6, SLCO1A2, SLCO1B3, SLCO2B1, SLPI, SMAD1, SMAD2, SMAD3, SMAD4, SMAD5, SMAD7, SMAD9, SMARCA2, SMARCA4, SMARCC1, SMOX, SMYD3,
SNAI1, SNAI2, SNCA, SND1, SNORD50A, SOCS1, SOCS2, SOCS3, SOD1, SOD2, SOD3, SORD, SORT1, SOS1, SOST, SOX2, SOX4, SOX5, SOX7, SOX9, SP1, SPAG9, SPARC, SPARCL1, SPATA19,
SPDEF, SPHK1, SPINK1, SPINT1, SPINT2, SPON2, SPOP, SPP1, SPRED2, SPRY1, SPRY2, SPRY4, SPTSSB, SQSTM1, SRC, SRCAP, SRD5A1, SRD5A2, SRD5A3, SREBF1, SREBF2, SRF, SRPX, SSBP2, SST,
SSTR1, SSTR2, SSTR3, SSTR4, SSTR5, ST14, STAR, STAT1, STAT3, STAT5A, STAT5B, STAT6, STC2, STEAP1, STEAP1B, STEAP2, STK26, STMN1, STS, STX1A, STYK1, SULT1A1, SULT1E1, SULT2A1, SULT2B1,
SUMO1, SUPT20H, SYNJ2, SYTL1, TACC2, TACSTD2, TAF1, TAGLN, TARP, TBC1D3, TBC1D3F, TBK1, TBL1XR1, TBXA2R, TCF3, TCF7L2, TDRD1, TEAD1, TERC, TERT, TES, TFAP2A, TFDP3, TFF1, TFF3,
TFPI, TFPI2, TGFA, TGFB1, TGFB1I1, TGFB2, TGFBI, TGFBR1, TGFBR2, TGFBR3, TGIF2LX, TGIF2LY, TGM2, TGM4, THBS1, THBS2, THEMIS, THOC1, THY1, TIAM1, TIMP1, TIMP2, TIMP3, TIMP4, TLE3,
TLN1, TLR1, TLR10, TLR2, TLR3, TLR4, TLR5, TLR6, TLR9, TM4SF1, TMBIM6, TMED3, TMEFF2, TMF1, TMPRSS2, TMPRSS6, TMSB15A, TNF, TNFAIP3, TNFRSF10A, TNFRSF10B, TNFRSF10C, TNFRSF10D, TNFRSF11A, TNFRSF11B,
TNFRSF12A, TNFSF10, TNFSF11, TNFSF13B, TNFSF15, TNK2, TNRC6A, TNS4, TOP1, TOP2A, TOPORS, TP53, TP53AIP1, TP53BP1, TP53I3, TP53INP1, TP63, TP73, TPD52, TPI1, TPM2, TPT1, TPX2, TRAF4, TRAP1,
TRDMT1, TRG, TRIB1, TRIM36, TRIM68, TRMT11, TRPC6, TRPM2, TRPM7, TRPM8, TRPS1, TRPV1, TRPV2, TRPV6, TSC22D1, TSG101, TSGA10, TSKU, TSPAN13, TSPO, TSPY1, TTPA, TUBA1B, TUBB3, TWIST1,
TXN, TXNIP, TYK2, TYMP, TYMS, UBE2C, UBE3A, UBIAD1, UCHL1, UCHL3, UCP2, UGT1A, UGT1A1, UGT2B15, UGT2B17, UMPS, UNC5B, UNG, UPF1, UPK2, UPRT, USP2, USP7, UTS2R, UXT,
VASH1, VAV3, VCAM1, VCAN, VCL, VDR, VEGFA, VEGFC, VEGFD, VHL, VIM, VIP, VIPR1, VIPR2, VKORC1, VTCN1, WASF3, WASHC5, WDR19, WDR5, WDR77, WEE1, WFDC1, WIF1, WNT1,
WNT11, WNT16, WNT3, WNT3A, WNT5A, WNT5B, WNT7B, WRN, WT1, WWOX, WWP2, XAF1, XBP1, XIAP, XPC, XRCC1, XRCC3, XRCC4, XRCC6, YBX1, YWHAZ, YY1, ZAP70, ZBTB16, ZBTB33,
ZBTB7A, ZDHHC14, ZEB1, ZEB2, ZFHX3, ZFP36, ZFP42, ZMPSTE24, ZMYND8, ZNF132, ZNF185, ZNF217, ZNF280B, ZNF366, ZNF652, ZNFX1, ZNRD2
